rRNA (guanine-N7-)-methyltransferase activity
Schizosaccharomyces pombe, Gene Ontology annotations

Catalysis of the reaction: S-adenosyl-L-methionine + rRNA = S-adenosyl-L-homocysteine + rRNA containing N7-methylguanine.

Identifier: GO:0070043
Parent terms: is a N-methyltransferase activity; is a rRNA (guanine) methyltransferase activity
Aspect: molecular function
Evidence codes: ISO sequence orthology

Genes annotated directly (1):
- bud23 (S-adenosylmethionine-dependent methyltransferase): enables, ISO
